Disease: immunodeficiency 21
Species: Danio rerio
Database: Alliance of Genome Resources disease annotations
Description: A primary immunodeficiency disease characterized by profoundly decreased or absent monocytes, B lymphocytes, natural killer (NK) lymphocytes, and circulating and tissue dendritic cells with normal or nearly normal T cell numbers that has material basis in heterozygous mutation in the GATA2 gene on chromosome 3q21.3.
Identifier: DOID:0111947
Synonyms: COMBINED IMMUNODEFICIENCY WITH SUSCEPTIBILITY TO MYCOBACTERIAL, VIRAL, AND FUNGAL INFECTIONS; DCML; dendritic cell, monocyte, B and NK lymphoid deficiency; DENDRITIC CELL, MONOCYTE, B LYMPHOCYTE, AND NATURAL KILLER LYMPHOCYTE DEFICIENCY; GATA2 deficiency; IMD21
Parent terms: is a autosomal dominant disease; is a primary immunodeficiency disease
Evidence codes: IEA electronic annotation

Associated genes (2):
- gata2a (GATA binding protein 2a): implicated via orthology, IEA based on GATA2 (Hsa) | marker via orthology, IEA based on GATA2 (Hsa)
- gata2b (GATA binding protein 2b): implicated via orthology, IEA based on GATA2 (Hsa) | marker via orthology, IEA based on GATA2 (Hsa)
